# FZD4

Organism: Homo sapiens
Source: miEAA, NPInter mature

microRNAs (36):
hsa-miR-208b-3p, hsa-miR-381-3p, hsa-miR-548e-3p, hsa-miR-425-3p, hsa-miR-607, hsa-miR-520h, hsa-miR-211-5p, hsa-miR-3144-3p, hsa-miR-548f-3p, hsa-miR-124-3p, hsa-miR-631, hsa-miR-4308, hsa-miR-4277, hsa-miR-1251-5p, hsa-miR-543, hsa-miR-411-3p, hsa-miR-300, hsa-miR-148a-3p, hsa-miR-616-3p, hsa-miR-595, hsa-miR-432-3p, hsa-miR-125b-5p, hsa-miR-10b-3p, hsa-miR-452-3p, hsa-miR-516b-5p,
hsa-miR-204-5p, hsa-miR-548a-3p, hsa-miR-183-3p, hsa-miR-875-3p, hsa-miR-499a-3p, hsa-miR-3143, hsa-miR-21-3p, hsa-miR-520g-3p, hsa-miR-506-3p, hsa-miR-136-3p, hsa-miR-208a-3p
